Pathway: acetone degradation III (to propane-1,2-diol)
Species: Homo sapiens
Database: Biocyc, Enrichment Map gene sets
Identifier: PWY-7466

Genes (6):
- CYP2S1 (cytochrome P450 family 2 subfamily S member 1)
- CYP2A6 (cytochrome P450 family 2 subfamily A member 6)
- CYP2U1 (cytochrome P450 family 2 subfamily U member 1)
- CYP4X1 (cytochrome P450 family 4 subfamily X member 1)
- AKR1B10 (aldo-keto reductase family 1 member B10)
- CYP2E1 (cytochrome P450 family 2 subfamily E member 1)
